CMP kinase activity
Caenorhabditis elegans, Gene Ontology annotations

Catalysis of the reaction: ATP + CMP = ADP + CDP.

Identifier: GO:0036430
Parent terms: is a nucleoside monophosphate kinase activity
Aspect: molecular function
Evidence codes: IEA electronic annotation

Genes annotated directly (2):
- C29F7.3 (UMP-CMP kinase 1): enables, IEA
- F40F8.1 (UMP-CMP kinase;UMP-CMP kinase 2): enables, IEA
